Organism: Saccharomyces cerevisiae S288C
Source: Gene Ontology annotations
Aspect: biological process
Evidence codes: IDA direct assay; IEA electronic annotation; IMP mutant phenotype

Genes annotated directly (2):
- CAX4 (dolichyldiphosphatase): involved in, IMP PMID:11504728
- CRD1 (cardiolipin synthase): involved in, IDA PMID:7564918; IMP PMID:9614098; IEA

Genes annotated directly: involved in, IEA (6):
- CYB5 (Cyb5p)
- ERG25 (methylsterol monooxygenase)
- ERG3 (C-5 sterol desaturase)
- ERG9 (bifunctional farnesyl-diphosphate farnesyltransferase/squalene synthase)
- SCS7 (fatty acid alpha-hydroxylase)
- SUR2 (sphingosine hydroxylase)

Further genes annotated to more specific terms (194):
ACB1, ACC1, ACP1, AIM33, ALE1, ARG82, ARV1, ATG14, ATG38, AUR1, AYR1, BTS1, CDC1, CDS1, CEM1, CHO1, CHO2, CKI1, CLD1, CMD1, COQ1, COQ2, CPT1, CSG2, CSH1,
CWH43, DFG10, DGA1, DGK1, DPL1, DPM1, DPM2, DPP1, ECM18, ECT1, EEB1, EHT1, EKI1, ELO1, ELO2, ELO3, EPT1, ERG1, ERG10, ERG11, ERG12, ERG13, ERG2, ERG20, ERG24,
ERG26, ERG27, ERG28, ERG29, ERG4, ERG5, ERG6, ERG7, ERG8, ERI1, ETR1, FAB1, FAS1, FAS2, FIG4, FLC1, FLC2, FLC3, GAA1, GAB1, GEP4, GPC1, GPD1, GPD2, GPI1,
GPI10, GPI11, GPI12, GPI13, GPI14, GPI15, GPI16, GPI17, GPI18, GPI19, GPI2, GPI8, GPT2, GRE2, GUP1, GUP2, GWT1, HFA1, HMG1, HMG2, HTD2, ICT1, IDI1, IFA38, INO1,
INO2, INO4, INP51, INP52, INP53, INP54, IPT1, ISC1, KAP95, KCS1, KEI1, LAC1, LAG1, LAS21, LCB1, LCB2, LCB3, LCB4, LCB5, LIP1, LIP5, LPP1, LRO1, LSB6, MCD4,
MCR1, MCT1, MGL2, MLG1, MSS4, MUM3, MVD1, NCP1, NSG1, NSG2, NUS1, OAR1, OLE1, OPI1, OPI3, PAH1, PBN1, PCT1, PDR16, PDR17, PER1, PGA1, PGA3, PGS1, PHS1,
PIK1, PIS1, PSD1, PSD2, RER2, SAC1, SAH1, SCS2, SCS22, SCS3, SCT1, SEC53, SEC59, SKN1, SLC1, SMP3, SPO14, SPT14, SRT1, STT4, SUR1, SVF1, TAM41, TAZ1, TED1,
TES1, TMA17, TSC10, TSC11, TSC13, URA7, VAC14, VPS15, VPS30, VPS34, VPS38, YDC1, YFT2, YKR070W, YMR1, YOR365C, YPC1, YPL062W, YSR3

GO term: lipid biosynthetic process
The chemical reactions and pathways resulting in the formation of lipids, compounds soluble in an organic solvent but not, or sparingly, in an aqueous solvent.
Identifier: GO:0008610
Synonyms: lipid anabolism; lipid biosynthesis; lipid formation; lipid synthesis; lipogenesis
Parent terms: is a lipid metabolic process; is a biosynthetic process
Child terms with annotated genes: fatty acid biosynthetic process (24); steroid biosynthetic process (34); isoprenoid biosynthetic process (21); phospholipid biosynthetic process (116); glycolipid biosynthetic process (36); sphingolipid biosynthetic process (35); glycerolipid biosynthetic process (92); neutral lipid biosynthetic process (9)
